USPL1 (Homo sapiens): relations recorded in curated interaction databases

USPL1 interacts with ANKFY1 (IntAct/BioGRID) [PMID 19615732]; ANXA1 (IntAct/BioGRID) [PMID 19615732]; CIAO2B (BioGRID) [PMID 23891004]; CKB (IntAct/BioGRID) [PMID 19615732]; COIL (IntAct/BioGRID) [PMID 22878415, 24413172]; DISC1 (IntAct) [PMID 31413325]; E2F1 (BIND) [PMID 12808131]; EAF1 (IntAct/BioGRID) [PMID 28514442, 33961781]; ELL (IntAct/BioGRID) [PMID 19615732, 24413172]; HNF4A (BIND) [PMID 14988562]; ICE1 (IntAct/BioGRID) [PMID 19615732, 24413172]; KIF5B (IntAct/BioGRID) [PMID 19615732]; KRT4 (IntAct/BioGRID) [PMID 19615732]; KRT85 (IntAct/BioGRID) [PMID 19615732]; MAX (BIND) [PMID 12808131]; MMS19 (BioGRID) [PMID 22678362]; MOV10 (BioGRID) [PMID 22658674]; MYC (BIND) [PMID 12808131]; NEK4 (IntAct/BioGRID) [PMID 25798074]; NXF1 (BioGRID) [PMID 22658674]; ONECUT1 (BIND) [PMID 14988562]; PGD (IntAct/BioGRID) [PMID 19615732]; PIP (IntAct/BioGRID) [PMID 19615732]; PKLR (IntAct/BioGRID) [PMID 19615732]; POLR2A (BioGRID) [PMID 24413172].
USPL1 interacts with PPIB (BioGRID) [PMID 19615732]; RANGAP1 (BioGRID) [PMID 22878415]; RIGI (BioGRID) [PMID 32513696]; SHMT2 (BioGRID) [PMID 22658674]; SNAPC4 (BioGRID) [PMID 33961781]; SP100 (BioGRID) [PMID 22878415]; SUMO1 (IntAct/BioGRID) [PMID 22878415]; SUMO2 (IntAct/BioGRID) [PMID 21988832, 22878415]; SUMO3 (IntAct/BioGRID) [PMID 22878415, 25416956, 35914814]; TAF1 (BIND) [PMID 12808131]; TPMT (BioGRID) [PMID 33961781]; TSC2 (IntAct/BioGRID) [PMID 21653829].